# phagosome acidification (GO:0090383)

Organism: Homo sapiens
Source: miEAA, GO Annotations indirect mature

microRNAs (61):
hsa-miR-4779 hsa-miR-6793-5p hsa-miR-6881-5p hsa-miR-4437 hsa-miR-2355-3p hsa-miR-4728-5p hsa-miR-20a-5p hsa-miR-6127 hsa-miR-3173-3p hsa-miR-6817-5p hsa-miR-5590-5p hsa-miR-519d-3p hsa-miR-6759-5p hsa-miR-93-5p hsa-miR-4510 hsa-miR-30c-5p hsa-miR-6883-5p hsa-miR-30d-5p hsa-miR-124-3p hsa-miR-1249-5p hsa-miR-4739 hsa-miR-3614-3p hsa-miR-19b-3p hsa-miR-149-3p hsa-miR-4769-3p
hsa-miR-106b-5p hsa-miR-6129 hsa-miR-6847-3p hsa-miR-20b-5p hsa-miR-561-5p hsa-miR-6748-5p hsa-miR-299-3p hsa-miR-3153 hsa-miR-6783-5p hsa-miR-370-3p hsa-miR-324-3p hsa-miR-6882-3p hsa-miR-4756-5p hsa-miR-6830-5p hsa-let-7b-5p hsa-miR-30a-5p hsa-miR-5580-5p hsa-miR-6739-5p hsa-miR-676-3p hsa-miR-6133 hsa-miR-30b-5p hsa-miR-142-3p hsa-miR-6893-3p hsa-miR-1321 hsa-miR-34a-5p
hsa-miR-6130 hsa-miR-30e-5p hsa-miR-3124-5p hsa-miR-6733-5p hsa-miR-25-3p hsa-miR-6785-5p hsa-miR-6891-5p hsa-miR-6835-5p hsa-miR-5681a hsa-miR-17-5p hsa-miR-6797-5p
